dermatan sulfate metabolic process (GO:0030205)
Homo sapiens, miEAA, GO Annotations indirect mature

microRNAs (98):
- hsa-miR-6860
- hsa-miR-3609
- hsa-miR-4477a
- hsa-miR-335-3p
- hsa-miR-4291
- hsa-miR-7157-5p
- hsa-miR-939-3p
- hsa-miR-6779-5p
- hsa-miR-1305
- hsa-miR-627-3p
- hsa-miR-3133
- hsa-miR-595
- hsa-miR-1285-3p
- hsa-miR-1255b-2-3p
- hsa-miR-6893-3p
- hsa-miR-3689a-3p
- hsa-miR-597-5p
- hsa-miR-510-3p
- hsa-miR-4744
- hsa-miR-592
- hsa-miR-3065-5p
- hsa-miR-4282
- hsa-miR-548ah-5p
- hsa-miR-153-5p
- hsa-miR-661
- hsa-miR-30c-2-3p
- hsa-miR-30b-3p
- hsa-miR-873-3p
- hsa-miR-383-5p
- hsa-miR-3689c
- hsa-miR-1304-5p
- hsa-miR-124-3p
- hsa-miR-3689b-3p
- hsa-miR-6788-5p
- hsa-miR-6512-3p
- hsa-miR-3197
- hsa-miR-520g-3p
- hsa-miR-4728-5p
- hsa-miR-4793-3p
- hsa-miR-6883-5p
- hsa-miR-186-5p
- hsa-miR-25-5p
- hsa-miR-654-5p
- hsa-miR-7152-5p
- hsa-miR-6844
- hsa-miR-7703
- hsa-miR-3074-5p
- hsa-miR-5008-5p
- hsa-miR-5189-5p
- hsa-miR-8055
- hsa-miR-6507-5p
- hsa-miR-541-3p
- hsa-miR-3161
- hsa-miR-6513-5p
- hsa-miR-6785-5p
- hsa-miR-370-3p
- hsa-miR-6776-3p
- hsa-miR-6759-3p
- hsa-miR-599
- hsa-miR-607
- hsa-miR-450a-1-3p
- hsa-miR-149-3p
- hsa-miR-612
- hsa-miR-7106-5p
- hsa-miR-186-3p
- hsa-miR-887-5p
- hsa-miR-196a-3p
- hsa-miR-338-3p
- hsa-miR-4733-5p
- hsa-miR-629-3p
- hsa-miR-19a-3p
- hsa-miR-6780a-5p
- hsa-miR-4726-3p
- hsa-miR-603
- hsa-miR-19b-3p
- hsa-miR-8064
- hsa-miR-4310
- hsa-miR-4696
- hsa-miR-4711-3p
- hsa-miR-3122
- hsa-miR-6721-5p
- hsa-miR-766-3p
- hsa-miR-1273h-5p
- hsa-miR-431-5p
- hsa-miR-6765-5p
- hsa-miR-3187-5p
- hsa-miR-144-5p
- hsa-miR-2113
- hsa-miR-1251-3p
- hsa-miR-3913-5p
- hsa-miR-7977
- hsa-miR-6799-5p
- hsa-miR-6720-5p
- hsa-miR-8485
- hsa-miR-129-5p
- hsa-miR-520h
- hsa-miR-21-5p
- hsa-miR-30c-1-3p
